# Carcinoma Squamous Cell

Organism: Homo sapiens
Source: miEAA, MNDR precursor

microRNAs (12):
hsa-mir-1184-1, hsa-mir-124-2, hsa-mir-124-3, hsa-mir-151a, hsa-mir-1972-1, hsa-mir-203a, hsa-mir-371a, hsa-mir-451a, hsa-mir-486-1, hsa-mir-509-1, hsa-mir-663a, hsa-mir-664a
